# Megacystis

Organism: Homo sapiens
Source: Human Phenotype Ontology gene annotations

Dilatation of the bladder postnatally.

Genes with this phenotype in their diseases (10):
- ACTG2 (actin gamma 2, smooth muscle): visceral myopathy 1 (OMIM:155310); Megacystis-Microcolon-Intestinal Hypoperistalsis Syndrome 5 (OMIM:619431, 2/2); Familial visceral myopathy (ORPHA:2604, very frequent); 1 more
- AQP2 (aquaporin 2): diabetes insipidus, nephrogenic, autosomal (OMIM:125800)
- AVPR2 (arginine vasopressin receptor 2): diabetes insipidus, nephrogenic, X-linked (OMIM:304800)
- LMOD1 (leiomodin 1): Megacystis-microcolon-intestinal hypoperistalsis syndrome (ORPHA:2241, very frequent)
- LRIG2 (leucine rich repeats and immunoglobulin like domains 2): urofacial syndrome 2 (OMIM:615112, 1/5)
- MYH11 (myosin heavy chain 11): visceral myopathy 2 (OMIM:619350, 5/7); megacystis-microcolon-intestinal hypoperistalsis syndrome 2 (OMIM:619351, 2/2); Megacystis-microcolon-intestinal hypoperistalsis syndrome (ORPHA:2241, very frequent)
- MYL9 (myosin light chain 9): megacystis-microcolon-intestinal hypoperistalsis syndrome 4 (OMIM:619365, 1/1)
- MYLK (myosin light chain kinase): Megacystis-microcolon-intestinal hypoperistalsis syndrome (ORPHA:2241, very frequent)
- NKX2-1 (NK2 homeobox 1): Brain-lung-thyroid syndrome (ORPHA:209905, very rare)
- TP63 (tumor protein p63): ectrodactyly, ectodermal dysplasia, and cleft lip-palate syndrome 3 (OMIM:604292)

Identifier: HP:0000021
Parent terms: is a Dilatation of the bladder
